# fibroblast growth factor binding

Organism: Rattus norvegicus
Source: Gene Ontology annotations
Aspect: molecular function
Evidence codes: IBA biological aspect of ancestor; IDA direct assay; IEA electronic annotation; IPI physical interaction; ISO sequence orthology; ISS sequence or structural similarity

Binding to a fibroblast growth factor.

Genes annotated directly (18):
- Api5 (apoptosis inhibitor 5): enables, IEA
- Fgfr1 (Fibroblast growth factor receptor 1): enables, ISS; IBA; ISO
- Fgfr2 (fibroblast growth factor receptor 2): enables, IPI with RGD:69203 PMID:11042206; IPI with UniProtKB:P03968 PMID:11042206; IDA PMID:15282342; IPI with RGD:735698 PMID:7803853; 3 more
- Fgfr3 (fibroblast growth factor receptor 3): enables, IPI with Fgf9 PMID:15231666; IBA; ISO
- Fgfr4 (fibroblast growth factor receptor 4): enables, ISS; IBA; ISO
- Fgfrl1 (fibroblast growth factor receptor-like 1): enables, IBA; IEA; ISO
- Fibp (FGF1 intracellular binding protein): enables, IBA; IEA; ISO
- Glg1 (golgi glycoprotein 1): enables, IDA PMID:7768993; IBA
- Gpc1 (glypican 1): enables, ISS; IBA; ISO
- Hspa9 (heat shock protein family A (Hsp70) member 9): enables, IPI with Fgf1 PMID:10510314; IPI with Fgf1 PMID:15030183
- Itgav (integrin subunit alpha V): contributes to, IEA; ISO
- Itgb3 (integrin subunit beta 3): contributes to, IEA; ISO
- Kl (Klotho): enables, IBA; IEA; ISO
- Ptprz1 (protein tyrosine phosphatase, receptor type Z1): enables, IPI with RGD:70822 PMID:9705269
- Scn11a (sodium voltage-gated channel alpha subunit 11): enables, IPI with Fgf12 PMID:12401812
- Scn5a (sodium voltage-gated channel alpha subunit 5): enables, IPI with Fgf12 PMID:12401812; ISO
- Smn1 (survival of motor neuron 1, telomeric): enables, IPI with Fgf2 PMID:12397076
- Tgfbr3 (transforming growth factor beta receptor 3): enables, IDA PMID:1556106

Genes annotated directly: enables, ISO (5):
Cxcl13 Fgfbp1 Rps19 Rps2 S100a13

Genes annotated directly: enables, IEA; ISO (4):
Fgfbp3, Cep57, Klb, Thbs1

Identifier: GO:0017134
Synonyms: FGF binding
Parent terms: is a growth factor binding
